Organism: Homo sapiens
Source: miEAA, NPInter mature

microRNAs (2):
hsa-miR-16-1-3p hsa-miR-615-3p

microRNA set: SART1
